Organism: Homo sapiens
Source: ChEA3 tissue library, ovary
Content: genes co-expressed with the factor in samples of this tissue

Co-expressed genes (300):
RPP25, SAC3D1, HPDL, GAL, NKX2-5, PKMYT1, PDF, EMC6, HES4, LRRC26, OVCA2, NICOL1, RP11-350O14.18, PGP, NUDT8, CCDC85B, CISD3, RPUSD3, NT5C, C1orf122, MCAT, FDX2, TGFBR3L, KRT10, PAXX,
SF3A2, RP11-573D15.1, TSR3, DNLZ, SMIM45, FHOD1, SIRT6, CTD-2139B15.1, MZT2B, POLR2E, MRPL12, PHLDA2, PPP1R35, SNRNP25, ANTKMT, BHLHA9, NFKBIL1, GLRX2, EMD, MRPL4, C11orf86, CLPP, MMP17, BCL2L12, ADAT3,
ATP5F1D, CDT1, F8A3, MYDGF, NDUFS6, PEX39, TIMM13, UFSP1, PITX1, YDJC, SNAPC2, LSM7, RILP, RP11-404P21.9, SRM, SLC2A4RG, LAGE3, OTP, CNFN, PCSK1N, TUFM, NME2, IMP3, MRPS24, PRSS57,
FARSA, SLC22A14, PPDPFL, FLYWCH2, COMTD1, MACROD1, SNAI1P1, CCDC86, UBE2S, TMEM238, ENDOG, RP11-577H5.1, HAGHL, INAFM1, AMH, CPLX1, TUBG1, TK1, PA2G4, PXN, COX5A, PRSS21, NPDC1, PIN1, DYNC2I2,
CTDNEP1, HNRNPAB, POLR3H, CTU1, PRR22, AC007969.5, CDC37, CAMK2N2, ASPHD1, TMEM160, SCAND1, METRN, PAQR4, MAD2L2, DOHH, MNX1, AURKAIP1, TRAP1, HCN2, ENTR1, GALR2, CTPS1, SNRPB, WDR5, GPX4,
FSTL3, RPS15, TNFRSF12A, NME1, TENT5B, LRFN4, CLTB, CITED4, PDXP, STUB1, RRS1, TIMM44, ZMYND19, EVX1, PPAN, HTRA2, LY6K, ATAD3A, C19orf73, TATDN2, NMB, REEP4, EIF5A, TRIR, RCCD1,
ATP6V0C, FAM229A, PITX3, SNF8, TLX3, PRPS1, RAET1G, CHAC2, SLC38A9, RP11-266L9.4, FAM131C, C1QBP, CDK2, HOXC11, FXR2, TSPO, PSME3, DRAP1, HPCAL1, PUSL1, RBFA, TIMP4, SAP30, RPS19BP1, CENPH,
ABHD17A, EMC8, MRPL37, RP11-411G2.1, RP11-192H23.4, BAG1, ASF1B, STRA13, HR, PGM5P4, DCUN1D5, RNF126, DAZAP1, NCAPG2, RAD51, MFSD12, RASIP1, JPT1, SFN, RRP7A, MRPS2, AFG2B, SNRPA, IRX1P1, SLC25A39,
NUDC, HMG20B, RPLP1, RPL27, ETFA, RHEBL1, LORICRIN, TMUB1, ADORA2B, ZFP57, GEMIN4, CDKN2A, PRR35, PRR7, BORCS6, RP11-403B2.3, HCCS, MPG, P2RX5, GFER, MRPS25, UBE2T, RPRML, TYMS, AKT1S1,
BHLHE23, TLCD3A, SIGMAR1, MYBL2, UNG, EIF3J, HIRIP3, MXD3, HCFC1R1, DUT, ZNRF4, CD320, PLP2, G6PC3, MZT2A, KHSRP, C9orf40, POLR3K, COTL1, GMNN, FOXF2, PLK1, OIP5, PCLAF, GAMT,
ALYREF, ADM5, PODXL2, MICOS13, TROAP, DCTPP1, POLR1E, CDC45, CDCA5, ADISSP, PRR23A, MRPL41, HNRNPM, PHB1, GINS2, TMEM89, SAPCD2P4, CS, MRPS34, PRTN3, SRSF9, TUSC1, H2AJ, TEDC2, BTF3,
MRPL38, ZNHIT2, PPP1R14B, RPA1, RP11-345J13.1, FXN, UBALD1, C11orf91, SLC25A10, KPTN, MSH5-SAPCD1, IMPDH2, EIF3G, PINX1, TMA16P1, CYP46A4P, MANEAL, ATP5MC1, SSNA1, AC007325.4, GRWD1, GABRA5, YKT6, PDAP1, MRPL16

Transcription factor: PRDM12 (PR/SET domain 12)
